Organism: Arabidopsis thaliana
Source: Gene Ontology annotations
Aspect: molecular function
Evidence codes: IDA direct assay; IMP mutant phenotype

Genes annotated directly (2):
- AT5G52050 (MATE efflux family protein): enables, IMP PMID:24851876
- NRT1:2 (nitrate transporter 1:2): enables, IDA PMID:22645333

GO term: abscisic acid transmembrane transporter activity
Enables the transfer of abscisic acid from one side of a membrane to the other.
Identifier: GO:0090440
Synonyms: abscisic acid transporter activity
Parent terms: is a monocarboxylic acid transmembrane transporter activity; is a alcohol transmembrane transporter activity; is a lipid transmembrane transporter activity
